Disease: congenital myasthenic syndrome 5
Species: Mus musculus
Database: Rat Genome Database disease ontology annotations
Description: A congenital myasthenic syndrome characterized by autosomal recessive inheritance of a defect within the synapse at the neuromuscular junction resulting in prolonged synaptic currents and action potentials that has material basis in homozygous or compound heterozygous mutation in the COLQ gene on chromosome 3p25.
Identifier: DOID:0110667
Synonyms: CMS1C; CMS5; CMS Ic; COLQ-RELATED DISORDER; congenital myasthenic syndrome, Engel type; congenital myasthenic syndrome type Ic
Parent terms: is a autosomal recessive disease; is a congenital myasthenic syndrome
Evidence codes: IAGP association of genotype and phenotype; ISO sequence orthology

Genes annotated directly (2):
- Colq (collagen like tail subunit of asymmetric acetylcholinesterase): IAGP from MouseDO; ISO from OMIM; ISO from ClinVar PMID:10441569; 1 more
- Hacl1 (2-hydroxyacyl-CoA lyase 1): ISO from OMIA PMID:25166616
